# MP_INCREASED_B_1A_CELL_NUMBER

Organism: Mus musculus
Source: MSigDB 2026.2.Mm, Mammalian Phenotype Ontology

greater number of the B-1 B cell subset bearing the CD5 surface marker

Members (19):
- Card11 (caspase recruitment domain family, member 11)
- Ptpn6 (protein tyrosine phosphatase, non-receptor type 6)
- Atm (ataxia telangiectasia mutated)
- Cd22 (CD22 antigen)
- Samsn1 (SAM domain, SH3 domain and nuclear localization signals, 1)
- Ebf1 (early B cell factor 1)
- Klhl6 (kelch-like 6)
- Aldh1l2 (aldehyde dehydrogenase 1 family, member L2)
- Avpr1a (arginine vasopressin receptor 1A)
- Tnip1 (TNFAIP3 interacting protein 1)
- Cd72 (CD72 antigen)
- Xrcc5 (X-ray repair complementing 5)
- Rorc (RAR-related orphan receptor gamma)
- Bank1 (B cell scaffold protein with ankyrin repeats 1)
- Pik3cd (phosphatidylinositol-4,5-bisphosphate 3-kinase catalytic subunit delta)
- Tg (thyroglobulin)
- Nfkb2 (nuclear factor of kappa light polypeptide gene enhancer in B cells 2, p49/p100)
- Siglecg (sialic acid binding Ig-like lectin G)
- Cd6 (CD6 antigen)

Exact source: MP:0008167
